Organism: Drosophila melanogaster
Source: FlyEnrichr library GO Biological Process GeneRIF Predicted zscore
Set type: genes predicted for the term from their co-expression with genes already linked to it

Genes (49):
- AGO2 (Argonaute 2)
- Akap200 (A kinase anchor protein 200)
- Akt (Akt kinase)
- Arf1 (ADP ribosylation factor 1)
- Arp3 (Actin-related protein 3)
- CaBP1 (calcium-binding protein 1)
- Cdc42 (Cell division cycle 42)
- chic (chickadee)
- cora (coracle)
- cpa (capping protein alpha)
- cpb (capping protein beta)
- CycY (Cyclin Y)
- Dark (Death-associated APAF1-related killer)
- drk (downstream of receptor kinase)
- Eb1 (Eb1)
- egr (eiger)
- EndoGI (Endonuclease G inhibitor)
- Exo84 (Exocyst 84)
- Gtpx (Glutathione peroxidase homolog with thioredoxin peroxidase activity)
- imd (immune deficiency)
- Jra (Jun-related antigen)
- kuz (kuzbanian)
- l(2)gd1 (lethal (2) giant discs 1)
- loco (locomotion defects)
- Map205 (Microtubule-associated protein 205)
- MAPk-Ak2 (MAP kinase activated protein-kinase-2)
- Mo25 (Mo25)
- Pak3 (Pak3)
- Pat1 (Protein interacting with APP tail-1)
- Pngl (PNGase-like)
- Pp1-87B (Protein phosphatase 1 at 87B)
- Ppt1 (Palmitoyl-protein thioesterase 1)
- Psn (Presenilin)
- puc (puckered)
- Rab11 (Rab11)
- Rab5 (Rab5)
- Rab6 (Rab6)
- Rac1 (Rac1)
- Rho1 (Rho1)
- sau (sauron)
- Sec6 (Secretory 6)
- Septin2 (Septin 2)
- Shc (SHC-adaptor protein)
- shrb (shrub)
- spi (spitz)
- sqh (spaghetti squash)
- Stam (Signal transducing adaptor molecule)
- su(f) (suppressor of forked)
- Swip-1 (Swiprosin-1)

Gene set: protein targeting to lysosome (GO:0006622)
